Relations of Homo sapiens ANKRD40 in MSigDB transcription factor motif sets, through Pathway Commons

ANKRD40 has its expression controlled by ATF2; FOXF2; GFI1; GTF3A; HLF; JUN; NFIL3; SP1; TCF3; TEF.